Organism: Mus musculus
Source: Gene Ontology annotations
Aspect: cellular component
Evidence codes: IEA electronic annotation; ISO sequence orthology; ISS sequence or structural similarity

Genes annotated directly (5):
- Hmga2 (high mobility group AT-hook 2): located in, ISS; ISO
- Hmga1 (high mobility group AT-hook 1): located in, ISS; ISO
- Cdkn2b (cyclin dependent kinase inhibitor 2B): located in, ISO
- Cdkn2a (cyclin dependent kinase inhibitor 2A): located in, ISO; IEA
- Cbx3 (chromobox 3): located in, ISO

GO term: senescence-associated heterochromatin focus
A transcriptionally-silent heterochromatin structure present in senescent cells. Contains the condensed chromatin of one chromosome and is enriched for histone modifications. Thought to repress expression of proliferation-promoting genes.
Identifier: GO:0035985
Synonyms: SAHF; senescence-associated heterochromatin foci
Parent terms: is a heterochromatin
